# Klippel-Feil syndrome 1

Organism: Homo sapiens
Source: Alliance of Genome Resources disease annotations
Evidence codes: IAGP association of genotype and phenotype

A Klippel-Feil syndrome that has material basis in heterozygous mutation in the GDF6 gene on chromosome 8q22.

Associated genes (1):
- GDF6 (growth differentiation factor 6): implicated, IAGP

Identifier: DOID:0080589
Synonyms: KFS1; Klippel-Feil syndrome 1, autosomal dominant; Klippel-Feil syndrome 1, dominant type
Parent terms: is a autosomal dominant disease; is a Klippel-Feil syndrome
